Organism: Homo sapiens
Source: miEAA, miRTarBase mature

microRNAs (41):
- hsa-let-7a-2-3p
- hsa-let-7g-3p
- hsa-miR-3177-5p
- hsa-miR-3191-5p
- hsa-miR-369-3p
- hsa-miR-374a-5p
- hsa-miR-374b-5p
- hsa-miR-4797-5p
- hsa-miR-548a-5p
- hsa-miR-548ab
- hsa-miR-548ad-5p
- hsa-miR-548ae-5p
- hsa-miR-548ak
- hsa-miR-548am-5p
- hsa-miR-548ap-5p
- hsa-miR-548aq-5p
- hsa-miR-548ar-5p
- hsa-miR-548as-5p
- hsa-miR-548au-5p
- hsa-miR-548av-5p
- hsa-miR-548ay-5p
- hsa-miR-548b-5p
- hsa-miR-548bb-5p
- hsa-miR-548c-5p
- hsa-miR-548d-5p
- hsa-miR-548h-5p
- hsa-miR-548i
- hsa-miR-548j-5p
- hsa-miR-548k
- hsa-miR-548l
- hsa-miR-548o-5p
- hsa-miR-548w
- hsa-miR-548y
- hsa-miR-559
- hsa-miR-5692b
- hsa-miR-5692c
- hsa-miR-574-5p
- hsa-miR-6758-3p
- hsa-miR-6847-5p
- hsa-miR-6867-5p
- hsa-miR-8054

microRNA set: ACSM2B
